Organism: Candida albicans SC5314
Source: Candida Genome Database phenotype annotations

Genes whose perturbation gives this phenotype (114):
- PHR1 (Phr1p): null, homozygous diploid, competitive growth, growth in BALB/c mouse host, R\I score is the median log2(R/I) value representing abundance of the mutant in recovered pool relat PMID:20543849
- PEP12 (SNAP receptor): null, homozygous diploid, competitive growth, growth in BALB/c mouse host, R\I score is the median log2(R/I) value representing abundance of the mutant in recovered pool relat PMID:20543849
- ICL1 (isocitrate lyase 1): null, homozygous diploid, classical genetics, outcompeted by WT in mouse caecum and stool PMID:27073846; reduction of function, homozygous diploid, classical genetics, outcompeted by WT in mouse caecum and stool PMID:27073846
- MCI4 (Mci4p): null, homozygous diploid, competitive growth, growth in BALB/c mouse host, R\I score is the median log2(R/I) value representing abundance of the mutant in recovered pool relat PMID:20543849
- CFL2 (Cfl2p): null, homozygous diploid, competitive growth, growth in BALB/c mouse host, R\I score is the median log2(R/I) value representing abundance of the mutant in recovered pool relat PMID:20543849
- CAALFM_C400610WA (uncharacterized protein): null, homozygous diploid, competitive growth, growth in BALB/c mouse host, R\I score is the median log2(R/I) value representing abundance of the mutant in recovered pool relat PMID:20543849
- HOG1 (mitogen-activated protein kinase): null, homozygous diploid, competitive growth, growth in BALB/c mouse host, R\I score is the median log2(R/I) value representing abundance of the mutant in recovered pool relat PMID:20543849
- PGA32 (Pga32p): null, homozygous diploid, competitive growth, growth in BALB/c mouse host, R\I score is the median log2(R/I) value representing abundance of the mutant in recovered pool relat PMID:20543849
- ALS3 (adhesin ALS3): null, homozygous diploid, classical genetics, shows a fitness defect in antibiotic-na¿ve hosts PMID:38448595
- CLB4 (B-type cyclin): null, homozygous diploid, competitive growth, growth in BALB/c mouse host, R\I score is the median log2(R/I) value representing abundance of the mutant in recovered pool relat PMID:20543849
- TRP2 (anthranilate synthase): null, homozygous diploid, competitive growth, growth in BALB/c mouse host, R\I score is the median log2(R/I) value representing abundance of the mutant in recovered pool relat PMID:20543849
- CHT2 (GPI-linked chitinase CHT2): null, homozygous diploid, classical genetics, mouse gastrointestinal colonization model PMID:33915113; null, homozygous diploid, competitive growth, growth in BALB/c mouse host, R\I score is the median log2(R/I) value representing abundance of the mutant in recovered pool relat PMID:20543849; reduction of function, homozygous diploid, classical genetics, mouse gastrointestinal colonization model PMID:33915113
- HET1 (Het1p): null, homozygous diploid, competitive growth, growth in BALB/c mouse host, R\I score is the median log2(R/I) value representing abundance of the mutant in recovered pool relat PMID:20543849
- CAALFM_CR04390CA (uncharacterized protein): null, homozygous diploid, competitive growth, growth in BALB/c mouse host, R\I score is the median log2(R/I) value representing abundance of the mutant in recovered pool relat PMID:20543849
- NUO1 (Nuo1p): null, homozygous diploid, competitive growth, growth in BALB/c mouse host, R\I score is the median log2(R/I) value representing abundance of the mutant in recovered pool relat PMID:20543849
- ACE2 (DNA-binding transcription factor): null, homozygous diploid, competitive growth, growth in BALB/c mouse host, R\I score is the median log2(R/I) value representing abundance of the mutant in recovered pool relat PMID:20543849
- AAF1 (C2H2-type transcription factor AAF1): null, homozygous diploid, competitive growth, growth in BALB/c mouse host, R\I score is the median log2(R/I) value representing abundance of the mutant in recovered pool relat PMID:20543849
- CAALFM_CR10140WA (uncharacterized protein): null, homozygous diploid, competitive growth, growth in BALB/c mouse host, R\I score is the median log2(R/I) value representing abundance of the mutant in recovered pool relat PMID:20543849
- CAALFM_C604340WA (dolichyl-P-Man:Man(5)GlcNAc(2)-PP-dolichol alpha-1,3-mannosyltransferase): null, homozygous diploid, competitive growth, growth in BALB/c mouse host, R\I score is the median log2(R/I) value representing abundance of the mutant in recovered pool relat PMID:20543849
- DUN1 (serine/threonine protein kinase): null, homozygous diploid, competitive growth, growth in BALB/c mouse host, R\I score is the median log2(R/I) value representing abundance of the mutant in recovered pool relat PMID:20543849
- CAALFM_C204730WA (uncharacterized protein): null, homozygous diploid, competitive growth, growth in BALB/c mouse host, R\I score is the median log2(R/I) value representing abundance of the mutant in recovered pool relat PMID:20543849
- SIN3 (transcriptional regulator): null, homozygous diploid, competitive growth, growth in BALB/c mouse host, R\I score is the median log2(R/I) value representing abundance of the mutant in recovered pool relat PMID:20543849
- CKB1 (casein kinase 2 regulatory subunit): null, homozygous diploid, classical genetics, YPD at 30 deg PMID:38949302
- CAALFM_C102720WA (uncharacterized protein): null, homozygous diploid, competitive growth, growth in BALB/c mouse host, R\I score is the median log2(R/I) value representing abundance of the mutant in recovered pool relat PMID:20543849
- UTR2 (Utr2p): null, homozygous diploid, competitive growth, growth in BALB/c mouse host, R\I score is the median log2(R/I) value representing abundance of the mutant in recovered pool relat PMID:20543849
- CAALFM_CR08430WA (uncharacterized protein): null, homozygous diploid, competitive growth, growth in BALB/c mouse host, R\I score is the median log2(R/I) value representing abundance of the mutant in recovered pool relat PMID:20543849
- CAALFM_C109790CA (TRAMP complex RNA-binding subunit): null, homozygous diploid, competitive growth, growth in BALB/c mouse host, R\I score is the median log2(R/I) value representing abundance of the mutant in recovered pool relat PMID:20543849
- CAALFM_C100700WA (uncharacterized protein): null, homozygous diploid, competitive growth, growth in BALB/c mouse host, R\I score is the median log2(R/I) value representing abundance of the mutant in recovered pool relat PMID:20543849
- CAALFM_C105670WA (putative aminopeptidase): null, homozygous diploid, competitive growth, growth in BALB/c mouse host, R\I score is the median log2(R/I) value representing abundance of the mutant in recovered pool relat PMID:20543849
- PPZ1 (salt homeostasis regulator): null, homozygous diploid, competitive growth, growth in BALB/c mouse host, R\I score is the median log2(R/I) value representing abundance of the mutant in recovered pool relat PMID:20543849
- PWP1 (rRNA-processing protein): null, homozygous diploid, competitive growth, growth in BALB/c mouse host, R\I score is the median log2(R/I) value representing abundance of the mutant in recovered pool relat PMID:20543849
- CSR1 (Csr1p): null, homozygous diploid, competitive growth, growth in BALB/c mouse host, R\I score is the median log2(R/I) value representing abundance of the mutant in recovered pool relat PMID:20543849
- CDC10 (septin): null, homozygous diploid, competitive growth, growth in BALB/c mouse host, R\I score is the median log2(R/I) value representing abundance of the mutant in recovered pool relat PMID:20543849
- CTR2 (low-affinity Cu transporter): null, homozygous diploid, competitive growth, growth in BALB/c mouse host, R\I score is the median log2(R/I) value representing abundance of the mutant in recovered pool relat PMID:20543849
- KIS1 (Kis1p): null, homozygous diploid, competitive growth, growth in BALB/c mouse host, R\I score is the median log2(R/I) value representing abundance of the mutant in recovered pool relat PMID:20543849
- HGT12 (Hgt12p): null, homozygous diploid, competitive growth, growth in BALB/c mouse host, R\I score is the median log2(R/I) value representing abundance of the mutant in recovered pool relat PMID:20543849
- FOX2 (bifunctional hydroxyacyl-CoA dehydrogenase/enoyl-CoA hydratase): null, homozygous diploid, classical genetics, in mice fed a normal diet but not in mice fed an oleic acid-rich diet PMID:41294332
- CRK1 (cyclin-dependent serine/threonine protein kinase): null, homozygous diploid, classical genetics, YPD at 30 deg PMID:38949302
- HAK1 (Hak1p): null, homozygous diploid, classical genetics, assayed as growth on limiting potassium (0 to 1 mM KCl) and  PMID:34066565; null, homozygous diploid, competitive growth, growth in BALB/c mouse host, R\I score is the median log2(R/I) value representing abundance of the mutant in recovered pool relat PMID:20543849
- RBD1 (Rbd1p): null, homozygous diploid, competitive growth, growth in BALB/c mouse host, R\I score is the median log2(R/I) value representing abundance of the mutant in recovered pool relat PMID:20543849
- CAALFM_C109020WA (uncharacterized protein): null, homozygous diploid, competitive growth, growth in BALB/c mouse host, R\I score is the median log2(R/I) value representing abundance of the mutant in recovered pool relat PMID:20543849
- GPH1 (glycogen phosphorylase): null, homozygous diploid, classical genetics, in vitro starvation assay on YNB lacking a carbon source PMID:36840583
- CZF1 (Zn(II)2Cys6 transcription factor CZRF1): null, homozygous diploid, classical genetics, mouse gastrointestinal colonization model PMID:33915113
- CHS5 (Chs5p): null, homozygous diploid, competitive growth, growth in BALB/c mouse host, R\I score is the median log2(R/I) value representing abundance of the mutant in recovered pool relat PMID:20543849
- CPP1 (tyrosine/serine/threonine protein phosphatase): null, homozygous diploid, competitive growth, growth in BALB/c mouse host, R\I score is the median log2(R/I) value representing abundance of the mutant in recovered pool relat PMID:20543849
- TUS1 (Rho family guanine nucleotide exchange factor): null, homozygous diploid, competitive growth, growth in BALB/c mouse host, R\I score is the median log2(R/I) value representing abundance of the mutant in recovered pool relat PMID:20543849
- PEP7 (Pep7p): null, homozygous diploid, competitive growth, growth in BALB/c mouse host, R\I score is the median log2(R/I) value representing abundance of the mutant in recovered pool relat PMID:20543849
- MAD2 (spindle checkpoint protein): null, homozygous diploid, competitive growth, growth in BALB/c mouse host, R\I score is the median log2(R/I) value representing abundance of the mutant in recovered pool relat PMID:20543849
- BCR1 (transcription factor BCR1): null, homozygous diploid, competitive growth, growth in BALB/c mouse host, R\I score is the median log2(R/I) value representing abundance of the mutant in recovered pool relat PMID:20543849
- GPA2 (guanine nucleotide-binding protein subunit alpha): null, homozygous diploid, competitive growth, growth in BALB/c mouse host, R\I score is the median log2(R/I) value representing abundance of the mutant in recovered pool relat PMID:20543849
- HSL1 (protein kinase): null, homozygous diploid, competitive growth, growth in BALB/c mouse host, R\I score is the median log2(R/I) value representing abundance of the mutant in recovered pool relat PMID:20543849
- CAALFM_C208650WA (uncharacterized protein): null, homozygous diploid, competitive growth, growth in BALB/c mouse host, R\I score is the median log2(R/I) value representing abundance of the mutant in recovered pool relat PMID:20543849
- RFG1 (HMG domain-containing transcriptional repressor): null, homozygous diploid, competitive growth, growth in BALB/c mouse host, R\I score is the median log2(R/I) value representing abundance of the mutant in recovered pool relat PMID:20543849
- INP51 (phosphoinositide 5-phosphatase): null, homozygous diploid, competitive growth, growth in BALB/c mouse host, R\I score is the median log2(R/I) value representing abundance of the mutant in recovered pool relat PMID:20543849
- MTLA1 (Mtla1p): null, homozygous diploid, competitive growth, growth in BALB/c mouse host, R\I score is the median log2(R/I) value representing abundance of the mutant in recovered pool relat PMID:20543849
- CAALFM_CR00710CA (3-oxoacyl-): null, homozygous diploid, competitive growth, growth in BALB/c mouse host, R\I score is the median log2(R/I) value representing abundance of the mutant in recovered pool relat PMID:20543849
- CAALFM_C206350CA (uncharacterized protein): null, homozygous diploid, competitive growth, growth in BALB/c mouse host, R\I score is the median log2(R/I) value representing abundance of the mutant in recovered pool relat PMID:20543849
- SOK1 (Sok1p): null, homozygous diploid, classical genetics, in mice fed a diet rich in oleic acids but not in mice fed a PMID:41294332; null, homozygous diploid, classical genetics, YPD at 30 deg PMID:38949302
- CAALFM_C503260CA (uncharacterized protein): null, homozygous diploid, competitive growth, growth in BALB/c mouse host, R\I score is the median log2(R/I) value representing abundance of the mutant in recovered pool relat PMID:20543849
- CAALFM_C101010WA (uncharacterized protein): null, homozygous diploid, competitive growth, growth in BALB/c mouse host, R\I score is the median log2(R/I) value representing abundance of the mutant in recovered pool relat PMID:20543849
- CYB5 (Cyb5p): null, homozygous diploid, competitive growth, growth in BALB/c mouse host, R\I score is the median log2(R/I) value representing abundance of the mutant in recovered pool relat PMID:20543849
- RGA2 (Rga2p): null, homozygous diploid, competitive growth, growth in BALB/c mouse host, R\I score is the median log2(R/I) value representing abundance of the mutant in recovered pool relat PMID:20543849
- SPF1 (ion-transporting P-type ATPase): null, homozygous diploid, competitive growth, growth in BALB/c mouse host, R\I score is the median log2(R/I) value representing abundance of the mutant in recovered pool relat PMID:20543849
- GSY1 (glycogen (starch) synthase): null, homozygous diploid, classical genetics, in vitro starvation assay on YNB lacking a carbon source PMID:36840583
- TOM1 (E3 ubiquitin-protein ligase): null, homozygous diploid, competitive growth, growth in BALB/c mouse host, R\I score is the median log2(R/I) value representing abundance of the mutant in recovered pool relat PMID:20543849
- PHO4 (phosphate-sensing transcription factor): null, homozygous diploid, systematic mutation set PMID:27458452
- KEX2 (kexin): null, homozygous diploid, competitive growth, growth in BALB/c mouse host, R\I score is the median log2(R/I) value representing abundance of the mutant in recovered pool relat PMID:20543849
- SEF1 (Sef1p): null, homozygous diploid, competitive growth, growth in BALB/c mouse host, R\I score is the median log2(R/I) value representing abundance of the mutant in recovered pool relat PMID:20543849
- CAALFM_C105160CA (uncharacterized protein): null, homozygous diploid, competitive growth, growth in BALB/c mouse host, R\I score is the median log2(R/I) value representing abundance of the mutant in recovered pool relat PMID:20543849
- CAALFM_CR08920WA (uncharacterized protein): null, homozygous diploid, competitive growth, growth in BALB/c mouse host, R\I score is the median log2(R/I) value representing abundance of the mutant in recovered pool relat PMID:20543849
- CHS4 (Chs4p): null, homozygous diploid, competitive growth, growth in BALB/c mouse host, R\I score is the median log2(R/I) value representing abundance of the mutant in recovered pool relat PMID:20543849
- HGT8 (Hgt8p): null, homozygous diploid, competitive growth, growth in BALB/c mouse host, R\I score is the median log2(R/I) value representing abundance of the mutant in recovered pool relat PMID:20543849
- PBS2 (mitogen-activated protein kinase kinase): null, homozygous diploid, competitive growth, growth in BALB/c mouse host, R\I score is the median log2(R/I) value representing abundance of the mutant in recovered pool relat PMID:20543849
- MID1 (Mid1p): null, homozygous diploid, competitive growth, growth in BALB/c mouse host, R\I score is the median log2(R/I) value representing abundance of the mutant in recovered pool relat PMID:20543849
- SSK2 (mitogen-activated protein kinase kinase kinase): null, homozygous diploid, competitive growth, growth in BALB/c mouse host, R\I score is the median log2(R/I) value representing abundance of the mutant in recovered pool relat PMID:20543849
- EMP24 (Emp24p): null, homozygous diploid, competitive growth, growth in BALB/c mouse host, R\I score is the median log2(R/I) value representing abundance of the mutant in recovered pool relat PMID:20543849
- MSB2 (Msb2p): null, homozygous diploid, competitive growth, growth in BALB/c mouse host, R\I score is the median log2(R/I) value representing abundance of the mutant in recovered pool relat PMID:20543849
- MEC1 (protein kinase): null, homozygous diploid, classical genetics, decreased fitness across 10 conditions PMID:38949302
- ECE1 (candidalysin): null, homozygous diploid, classical genetics, shows a fitness defect in antibiotic-na¿ve hosts PMID:38448595
- FRK1: null, homozygous diploid, classical genetics, YPD at 30 deg PMID:38949302
- RIM9 (Rim9p): null, homozygous diploid, competitive growth, growth in BALB/c mouse host, R\I score is the median log2(R/I) value representing abundance of the mutant in recovered pool relat PMID:20543849
- FAD3 (Fad3p): null, homozygous diploid, competitive growth, growth in BALB/c mouse host, R\I score is the median log2(R/I) value representing abundance of the mutant in recovered pool relat PMID:20543849
- CAALFM_C307550CA (uncharacterized protein): null, homozygous diploid, competitive growth, growth in BALB/c mouse host, R\I score is the median log2(R/I) value representing abundance of the mutant in recovered pool relat PMID:20543849
- CLA4 (serine/threonine protein kinase): null, homozygous diploid, classical genetics, YPD at 30 deg PMID:38949302; null, homozygous diploid, competitive growth, growth in BALB/c mouse host, R\I score is the median log2(R/I) value representing abundance of the mutant in recovered pool relat PMID:20543849
- ESC4 (Esc4p): null, homozygous diploid, competitive growth, growth in BALB/c mouse host, R\I score is the median log2(R/I) value representing abundance of the mutant in recovered pool relat PMID:20543849
- CAALFM_C101490WA (uncharacterized protein): null, homozygous diploid, competitive growth, growth in BALB/c mouse host, R\I score is the median log2(R/I) value representing abundance of the mutant in recovered pool relat PMID:20543849
- MTS1 (Mts1p): null, homozygous diploid, competitive growth, growth in BALB/c mouse host, R\I score is the median log2(R/I) value representing abundance of the mutant in recovered pool relat PMID:20543849
- BUD32: null, homozygous diploid, classical genetics, decreased fitness across 10 conditions PMID:38949302
- CRZ1 (DNA-binding transcription factor): null, homozygous diploid, competitive growth, growth in BALB/c mouse host, R\I score is the median log2(R/I) value representing abundance of the mutant in recovered pool relat PMID:20543849
- NPR2 (nitrogen permease regulating protein): null, homozygous diploid, competitive growth, growth in BALB/c mouse host, R\I score is the median log2(R/I) value representing abundance of the mutant in recovered pool relat PMID:20543849
- SNT1 (Snt1p): null, homozygous diploid, competitive growth, growth in BALB/c mouse host, R\I score is the median log2(R/I) value representing abundance of the mutant in recovered pool relat PMID:20543849
- MSS2: null, homozygous diploid, classical genetics, YPD at 30 deg PMID:38949302
- CMI1: null, homozygous diploid, classical genetics PMID:39084229
- CAALFM_C405890WA (uncharacterized protein): null, homozygous diploid, competitive growth, growth in BALB/c mouse host, R\I score is the median log2(R/I) value representing abundance of the mutant in recovered pool relat PMID:20543849
- RBT4 (Rbt4p): null, homozygous diploid, competitive growth, growth in BALB/c mouse host, R\I score is the median log2(R/I) value representing abundance of the mutant in recovered pool relat PMID:20543849
- CAALFM_C306150WA (uncharacterized protein): null, homozygous diploid, competitive growth, growth in BALB/c mouse host, R\I score is the median log2(R/I) value representing abundance of the mutant in recovered pool relat PMID:20543849
- CAALFM_C110340WA (uncharacterized protein): null, homozygous diploid, competitive growth, growth in BALB/c mouse host, R\I score is the median log2(R/I) value representing abundance of the mutant in recovered pool relat PMID:20543849
- RIM13 (Rim13p): null, homozygous diploid, competitive growth, growth in BALB/c mouse host, R\I score is the median log2(R/I) value representing abundance of the mutant in recovered pool relat PMID:20543849
- CDC19 (pyruvate kinase): null, homozygous diploid, competitive growth, growth in BALB/c mouse host, R\I score is the median log2(R/I) value representing abundance of the mutant in recovered pool relat PMID:20543849
- SNF4 (AMP-activated serine/threonine-protein kinase regulatory subunit): null, homozygous diploid, competitive growth, growth in BALB/c mouse host, R\I score is the median log2(R/I) value representing abundance of the mutant in recovered pool relat PMID:20543849
- GZF3 (Gzf3p): null, homozygous diploid, competitive growth, growth in BALB/c mouse host, R\I score is the median log2(R/I) value representing abundance of the mutant in recovered pool relat PMID:20543849
- ARL1 (Arf family GTPase): null, homozygous diploid, competitive growth, growth in BALB/c mouse host, R\I score is the median log2(R/I) value representing abundance of the mutant in recovered pool relat PMID:20543849
- CAALFM_CR05030WA (uncharacterized protein): null, homozygous diploid, competitive growth, growth in BALB/c mouse host, R\I score is the median log2(R/I) value representing abundance of the mutant in recovered pool relat PMID:20543849
- CAALFM_CR02620CA (uncharacterized protein): null, homozygous diploid, competitive growth, growth in BALB/c mouse host, R\I score is the median log2(R/I) value representing abundance of the mutant in recovered pool relat PMID:20543849
- VAM6: null, homozygous diploid, competitive growth, growth in BALB/c mouse host, R\I score is the median log2(R/I) value representing abundance of the mutant in recovered pool relat PMID:20543849
- PDR6 (Pdr6p): null, homozygous diploid, competitive growth, growth in BALB/c mouse host, R\I score is the median log2(R/I) value representing abundance of the mutant in recovered pool relat PMID:20543849
- NDU1: null, homozygous diploid, competitive growth, growth in BALB/c mouse host, R\I score is the median log2(R/I) value representing abundance of the mutant in recovered pool relat PMID:20543849
- RAD53 (serine/threonine/tyrosine protein kinase): null, homozygous diploid, classical genetics, YPD at 30 deg PMID:38949302
- GLO3 (ADP-ribosylation factor GTPase-activating protein): null, homozygous diploid, competitive growth, growth in BALB/c mouse host, R\I score is the median log2(R/I) value representing abundance of the mutant in recovered pool relat PMID:20543849
- ULP2 (SUMO protease): null, homozygous diploid, classical genetics, nonselective liquid and solid YPD medium, slow growing and reaches lower density PMID:36574460
- NMD5 (Nmd5p): null, homozygous diploid, competitive growth, growth in BALB/c mouse host, R\I score is the median log2(R/I) value representing abundance of the mutant in recovered pool relat PMID:20543849
- RFA3: repressible, homozygous diploid, large-scale survey, under all tested conditions PMID:39126650
- SSN6 (transcription regulator): null, homozygous diploid, classical genetics, mouse gastrointestinal colonization model PMID:33915113
- RTG3 (Rtg3p): null, homozygous diploid, competitive growth, growth in BALB/c mouse host, R\I score is the median log2(R/I) value representing abundance of the mutant in recovered pool relat PMID:20543849

Phenotype: competitive fitness: decreased
The ability of a mutant strain to grow or survive under conditions of direct competition with wild type or other mutants.
